# transmitter-gated monoatomic ion channel activity

Organism: Gallus gallus
Source: Gene Ontology annotations
Aspect: molecular function
Evidence codes: IEA electronic annotation

Enables the transmembrane transfer of an ion by a channel that opens when a specific neurotransmitter has been bound by the channel complex or one of its constituent parts.

Genes annotated directly: enables, IEA (8):
- GLRA1 (glycine receptor alpha 1)
- GLRA2 (glycine receptor alpha 2)
- GLRA3 (glycine receptor alpha 3)
- GLRA4 (glycine receptor alpha 4)
- GRIA1 (glutamate ionotropic receptor AMPA type subunit 1)
- GRIA2 (glutamate ionotropic receptor AMPA type subunit 2)
- GRIA3 (glutamate ionotropic receptor AMPA type subunit 3)
- GRIA4 (glutamate ionotropic receptor AMPA type subunit 4)

Further genes annotated to more specific terms (45):
- CHRNA1 (cholinergic receptor nicotinic alpha 1 subunit)
- CHRNA10 (cholinergic receptor, nicotinic, alpha 10 (neuronal))
- CHRNA2 (cholinergic receptor nicotinic alpha 2 subunit)
- CHRNA3 (cholinergic receptor nicotinic alpha 3 subunit)
- CHRNA4 (cholinergic receptor nicotinic alpha 4 subunit)
- CHRNA5 (cholinergic receptor nicotinic alpha 5 subunit)
- CHRNA6 (cholinergic receptor nicotinic alpha 6 subunit)
- CHRNA7 (cholinergic receptor nicotinic alpha 7 subunit)
- CHRNA8 (neuronal acetylcholine receptor subunit alpha-7-like)
- CHRNA9 (cholinergic receptor nicotinic alpha 9 subunit)
- CHRNB1
- CHRNB2 (cholinergic receptor nicotinic beta 2 subunit)
- CHRNB3 (cholinergic receptor nicotinic beta 3 subunit)
- CHRNB4 (cholinergic receptor nicotinic beta 4 subunit)
- CHRND (cholinergic receptor nicotinic delta subunit)
- CHRNG (cholinergic receptor nicotinic gamma subunit)
- GABRA1 (gamma-aminobutyric acid type A receptor alpha1 subunit)
- GABRA3 (gamma-aminobutyric acid type A receptor alpha3 subunit)
- GABRA4 (gamma-aminobutyric acid type A receptor alpha4 subunit)
- GABRA5 (gamma-aminobutyric acid type A receptor alpha5 subunit)
- GABRA6 (gamma-aminobutyric acid type A receptor alpha6 subunit)
- GABRB3 (gamma-aminobutyric acid type A receptor beta3 subunit)
- GABRD (gamma-aminobutyric acid type A receptor delta subunit)
- GABRE (gamma-aminobutyric acid type A receptor gamma3 subunit)
- GABRG1 (gamma-aminobutyric acid type A receptor gamma1 subunit)
- GABRG2 (gamma-aminobutyric acid type A receptor gamma2 subunit)
- GABRP (gamma-aminobutyric acid type A receptor pi subunit)
- GABRQ (gamma-aminobutyric acid (GABA) A receptor, theta)
- GABRR1 (gamma-aminobutyric acid type A receptor rho1 subunit)
- GABRR2 (gamma-aminobutyric acid type A receptor rho2 subunit)
- GABRR3 (gamma-aminobutyric acid type A receptor rho3 subunit)
- GLRB (glycine receptor beta)
- GRID2 (glutamate ionotropic receptor delta type subunit 2)
- GRIK1 (glutamate ionotropic receptor kainate type subunit 1)
- GRIK3 (glutamate ionotropic receptor kainate type subunit 3)
- GRIK4 (glutamate ionotropic receptor kainate type subunit 4)
- GRIN1 (glutamate ionotropic receptor NMDA type subunit 1)
- GRIN2A (glutamate ionotropic receptor NMDA type subunit 2A)
- GRIN2B (glutamate ionotropic receptor NMDA type subunit 2B)
- GRIN2C (glutamate ionotropic receptor NMDA type subunit 2C)
- GRIN3A (glutamate ionotropic receptor NMDA type subunit 3A)
- GRIN3B (glutamate ionotropic receptor NMDA type subunit 3B)
- HTR3A (5-hydroxytryptamine receptor 3A)
- KBP (kainate binding protein)
- LOC428967 (gamma-aminobutyric acid receptor subunit pi-like)

Identifier: GO:0022824
Parent terms: is a extracellular ligand-gated monoatomic ion channel activity; is a transmitter-gated channel activity
Child terms with annotated genes: glutamate-gated receptor activity (14); serotonin-gated monoatomic cation channel activity (1); GABA-gated chloride ion channel activity (13); glycine-gated chloride ion channel activity (1); transmitter-gated monoatomic ion channel activity involved in regulation of postsynaptic membrane potential (40)
